GO term: interleukin-10-mediated signaling pathway
Species: Rattus norvegicus
Database: Gene Ontology annotations
Description: The series of molecular signals initiated by interleukin-10 binding to its receptor on the surface of a target cell, and ending with the regulation of a downstream cellular process, e.g. transcription.
Identifier: GO:0140105
Synonyms: IL-10-mediated signaling pathway; interleukin-10-mediated signalling pathway
Parent terms: is a cytokine-mediated signaling pathway
Aspect: biological process
Evidence codes: IBA biological aspect of ancestor; IEA electronic annotation; IMP mutant phenotype; ISO sequence orthology; ISS sequence or structural similarity

Genes annotated directly (7):
- Il10 (interleukin 10): acts upstream of or within, ISO | involved in, IMP PMID:28628078; ISS; IBA; IEA; 1 more
- Tyk2 (tyrosine kinase 2): involved in, ISO
- Stat3 (signal transducer and activator of transcription 3): involved in, IEA; ISO
- Il10ra (interleukin 10 receptor subunit alpha): involved in, IMP PMID:28628078; IEA; ISO
- Jak1 (Janus kinase 1): involved in, IEA; ISO
- Lilrb4 (leukocyte immunoglobulin like receptor B4): involved in, ISO
- Il10rb (interleukin 10 receptor subunit beta): involved in, IEA; ISO
